GO term: negative regulation of keratinocyte apoptotic process
Species: Rattus norvegicus
Database: Gene Ontology annotations
Description: Any process that stops, prevents or reduces the frequency, rate or extent of keratinocyte apoptotic process.
Identifier: GO:1902173
Synonyms: down regulation of keratinocyte apoptotic process; down-regulation of keratinocyte apoptotic process; downregulation of keratinocyte apoptotic process
Parent terms: is a regulation of keratinocyte apoptotic process; is a negative regulation of epithelial cell apoptotic process
Regulates: negatively regulates keratinocyte apoptotic process
Aspect: biological process
Evidence codes: IEA electronic annotation; ISO sequence orthology

Genes annotated directly (1):
- Serpinb13 (serpin family B member 13): involved in, IEA; ISO
